Organism: Sus scrofa
Source: Gene Ontology annotations
Aspect: molecular function
Evidence codes: IBA biological aspect of ancestor; IEA electronic annotation

Genes annotated directly (2):
- SAE1: enables, IBA
- UBA2: enables, IEA; IBA

GO term: SUMO activating enzyme activity
Catalysis of the activation of the proteolytically processed small ubiquitin-related modifier SUMO, through the formation of an ATP-dependent high-energy thiolester bond.
Identifier: GO:0019948
Synonyms: SMT3 activating enzyme; SUMO E1 activator enzyme
Parent terms: is a ubiquitin-like modifier activating enzyme activity
